BRMS1 (Homo sapiens): relations recorded in MSigDB transcription factor motif sets

BRMS1 has its expression controlled by AR; CREB1; FOXC1; NKX2-1.